Organism: Mus musculus
Source: Gene Ontology annotations
Aspect: molecular function
Evidence codes: IDA direct assay

Genes annotated directly (1):
- Prmt1 (protein arginine N-methyltransferase 1): enables, IDA PMID:38006878

GO term: GATOR1 complex binding
Binding to a GATOR1 complex.
Identifier: GO:0106080
Parent terms: is a protein-containing complex binding
